Gene set: cell-cell contact zone
Species: Homo sapiens
Database: Harmonizome dataset COMPARTMENTS Text-mining Protein Localization Evidence Scores
Description: Extended zone of intimate apposition between two cells containing one or more types of intercellular junctions, e.g., the intercalated disk of muscle. (Gene Ontology, GO_0044291)
Set type: cellular component
Association: protein-cellular component associations from automated text-mining of biomedical literature
Measurement: association by text-mining

Genes (497):
CDH1, GJA1, CDH2, TJP1, JUP, DSP, PKP2, CDH5, VCL, CTNNB1, OCLN, CD4, CTNND1, FOXP3, FN1, CLDN1, DSG2, RAC3, RAC1, CLDN7, SRC, CDC42, CDH11, TGFB1, AKT1,
ICAM1, DLG1, CTLA4, EPHA2, PARD6A, EPHB4, NECTIN1, CGN, TNF, GJA5, XIRP1, DSC2, GJC1, AFDN, TJP2, HGF, VASP, CXADR, ESAM, CD40, TNFRSF18, EFNB1, CTNNA1, DSG1, JAM3,
EFNB2, PTPRM, GUK1, CLDN4, ZYX, TJP3, XIRP2, CD40LG, IL2, PTPN11, CTNNA3, AJUBA, CD69, ANGPT1, CDH4, CLDN5, PTPN12, NCAM1, IL1B, IQGAP1, PTPRD, CD86, KCNA5, DMPK, PTPRN2,
FGF2, JCAD, SCRIB, MET, CELSR1, HBEGF, CD9, NOTCH1, PKP4, VCAM1, CD151, ITGAL, CDH18, MMP9, CDH13, EPHB2, GJB1, CD80, RIC1, EGFR, CLDN3, LPP, CD2AP, DSC3, POPDC1,
JAG1, ITGB2, ITGAM, CTTN, EPHB3, CSF2, ICAM3, EPHA3, ANK1, CLMP, F11R, ATXN3L, CD81, EFNA1, FASLG, ANK3, FERMT2, IL1A, CD34, MMP2, CD44, PRF1, EZR, ITGA4, MYO9A,
SEBOX, IL10, CDON, RAPGEF2, DSG3, CD58, CAV1, TMEM43, TM4SF5, CLEC14A, CACNG2, ALB, PTPRK, RDX, NECTIN2, SCN5A, CLEC4F, MSN, ANXA2, SELE, PVR, LRPAP1, TIMP1, SCN8A, TIAM1,
NRAP, PTPRJ, IL15, RHBDD3, CEACAM1, CDKN1B, RAPGEF1, IQGAP3, INS, CNTN1, CDC42BPG, PCDHB3, MMP7, KLHL20, TTN, DMD, NF2, SRF, EPB41, CXCL8, PTS, TPBG, GAB1, PCDH17, CSRNP3,
FLRT2, SCN3A, TRIP6, CHAT, PXN, DLG5, PCDH11Y, STAT3, KIRREL1, PCDH11X, VEGFA, DCHS1, FRMD5, HBA1, DSC1, L1CAM, CCR6, VEGFD, PKD1, HBA2, ITGA5, CCND1, THY1, IL6, LEF1,
EPHA4, RAB13, EPHA5, PCDH9, JAML, NPHS1, IQGAP2, CRK, AHNAK, CD200, PERP, GJB2, EPHA7, PRICKLE4, WTIP, IFNA1, ARVCF, NHSL1, NHSL2, RANGRF, FGFR1, PARD3, PCDHA1, CLDN18, CDH6,
MYOZ1, VANGL2, PARD6B, MGAT3, CLTA, GLB1, DES, ILK, HEPACAM, FLT3, NCR1, COL13A1, CCL2, MARK2, JAM2, LIMD1, HRAS, CXCR5, POPDC3, RAP1B, DAG1, FLNC, BTG1, IGF1, FSCN1,
ZEB1, BSG, PTGS2, PTPN3, LAMB2, AXIN1, KLRK1, ZHX2, DNAH8, FZD7, FLOT1, EFNA5, MMP1, SMAD2, SELP, STRN, ANGPT2, NPPA, MPDZ, GJD2, CACNG1, SCN1B, RAPGEF3, ADAM15, CDK2,
ZEB2, FHOD1, JUN, SIRPA, MYH6, IL3, PALS1, CASP3, ICOSLG, EVL, CSF1R, SUSD2, XCL2, ACTC1, TNNT2, RACK1, LDLRAD4, POPDC2, DNM2, GZMB, YAP1, CSRP3, SYNPO, ANXA5, MYOCD,
RAP1A, ANPEP, FLOT2, ST14, IDO1, GFAP, ATP1B1, KRT12, TLR3, SOX9, FGD5, PSEN1, CADM1, CPAMD8, ALPK3, FLRT1, ITGAE, PTPN1, MCAM, TIMP2, PKN1, ICAM2, NGF, MBTPS1, FGF1,
TLR4, DBN1, HLA-B, CD27, RASSF8, LGALS3, BMP2, SELL, ALPL, ALPG, TCF7L1, MPP3, ALPP, TYRO3, OSM, ITGB1, NEB, RAET1G, IGF1R, MAPK14, ACTA1, TENM1, SPTB, KIF13B, SNAI2,
S100A10, EIF4A2, ROCK2, PARD3B, EPB41L2, RAPGEF6, FOXK1, CD209, APC, PGM5, ALCAM, CTNND2, PDLIM3, CCL3, DLG3, CASK, CD38, BMP4, TLE6, IL34, ABLIM3, CD47, IL4, DLL4, CCL20,
FAT1, EXOC3, TPM1, WNT11, RAC2, CEACAM5, EPHA1, MYPN, ITGA3, GABRA6, RASSF10, CEACAM7, PAK1, PLAU, SGCD, FYN, CDHR2, MARCHF2, USP30, CD200R1, ARHGAP35, PLG, VAV2, PDZK1IP1, PKD1P6,
MIA, ITGB4, CDK4, USP47, ITGB3, CLDN6, USP3, CCR7, CALM2, CALM3, CALM1, TNFRSF1B, NES, ADD1, KCNJ2, IGSF5, MMP14, TNNI3, NEXN, CD226, LRRN1, MAGI2, KCNE2, LCK, CNTN2,
TFF3, POLE2, CCL5, RBPJ, AMOT, HES1, VWF, ANXA6, CBL, PKP1, RET, SI, CTNNAL1, PCDHGA10, CDH15, KRT3, ACAN, ADD3, TP53, SNAI1, ADCY2, ITGA6, CRTAM, ADAM12, NANOS3,
TGFBI, SCN4A, KCNIP2, KCNJ4, GATA4, GPD1L, VAMP5, CRYAB, YOD1, CMYA5, MAP2K7, CDY2A, SLC16A1, ANKRD23, LIMS2, LIMS3, CSRP2, OBSL1, SLC16A7, OBSCN, LEFTY1, EMD, HSPB2, TLN2, DST,
YWHAH, UTRN, SLC4A4, BHLHE22, CACNA1C, MYOT, LEFTY2, SNTB1, KCNC4, CAV3, HAND2, AQP6, MYOM2, LMNA, NEK6, APLNR, ANKRD2, LDB3, NOS3, NRG1, KCNQ1, SGCB
